# ZNF33B (zinc finger protein 33B)

Organism: Homo sapiens
Source: ChEA3 tissue library, cervix
Content: genes co-expressed with the factor in samples of this tissue

Co-expressed genes (300):
MLH3, KRIT1, PUS7L, FBXL4, PHF3, MTBP, WDR11, ZNF780A, PRPF39, ZFP62, AP3M2, VWDE, ALG10B, SNX13, CRYZP1, CMTR2, TASOR, DMTF1, MED23, TRPM7, SMCHD1, BDP1, VPS13A, BRWD1, SHPRH,
ZNF84, CHML, ZNF33A, U2SURP, ANKRD36, DNM1L, RP11-1070B7.3, UBE3A, RBM25, PHOSPHO2, CEP350, REV1, CASD1, RMP64, SLC25A36, BTAF1, USP34, SPICE1, PRPF40A, SENP6, ZNF248, ZMYM2, ZNF572, CEP78, NOL8,
CEP290, CEP295, UHRF2, ZC3H11A, ZNF207, ZFX, BRCA2, CHD1, SETX, CTAGE7P, TARBP1, IBTK, FAM76B, NSD3, PHIP, NHLRC3, ANKRD10, CCDC14, ETAA1, TMEM161B, ZNF189, ATM, TOPBP1, DOP1A, CCAR1,
MFSD8, PIK3C2A, TTC14, ANKRD36C, RP11-210N13.1, MCM8, SREK1, ATR, NHLRC2, RBAK, FANCM, MKLN1, RIF1, FBXO3, LTN1, ZBED5, FRA10AC1, TPP2, RBM41, ZSCAN29, TAS2R31, GGNBP2, NOC3L, ZNF81, GUF1,
R3HCC1L, CAPN7, ZNF678, ZDHHC17, TMEM65, RP11-564D11.3, DICER1, AHCTF1, MTX3, CCP110, NAA25, SOCS4, ANAPC4, ZGRF1, DGKE, ZBTB37, GK5, GEN1, ZNF721, SACS, CNTLN, ZBTB26, BIRC6, THOC1, SMARCAD1,
CCT6A2P, PHF20L1, ZNF607, NTAN1P2, SETD6, XPO4, RAB3GAP2, MBLAC2, DDX52, CHD9, MIOS, FIGNL1, DMXL2, RPGRIP1L, USP37, ZNF623, WAPL, MON2, ZNF451, PAXBP1, KNTC1, POGLUT1, IFT80, ANKRD20A8P, AC092881.1,
MRE11, PLEKHA1, RANBP2, ATRX, ZNF292, RGPD8, EDRF1, RBM12B, POLQ, ACKR4, BLTP1, ICE2, CEP152, SCAF11, SMAD5, SS18, RANBP6, PHF14, EIF4A2, SHLD2, ERCC6L2, AC064850.4, CRBN, PPIP5K2, NEMF,
HECTD2, LCOR, SPIN3, GDAP2, PTAR1, DNA2, ANKRD26, ZNF841, PCNX1, ARHGAP5, PDK1, EEF1AKMT2, ZNF180, MGA, EIF3FP1, ZNF121, CAND1, DYNC1LI2, DCLRE1A, CACUL1, ZNF507, WDR35, C2CD5, FAM135A, SMC6,
SMC5, RALGAPA1P1, CHUK, SHTN1, RHEBP3, DCAF13P3, TAS2R15P, HECTD1, RLIG1, TAS2R50, SCAI, TBL1XR1, TIA1, CCNT2, CCDC93, FAM185A, ZBTB1, RP11-578F21.1, RNPC3, ZNF587B, NUDT13, ZNF252P, ZDHHC13, SLF1, DNAJC10,
ZNF510, FANCB, CLK4, RNF169, TAS2R19, ASPM, PEX1, ZNF37A, OTUD6B, RBL1, THOC2, AKAP9, MATR3, USP45, TRAPPC8, RCOR3, RALGAPA1, N4BP2L2, ZNF37BP, GNPDA2, DHX15, CCT6A3P, RGPD6, RP11-568G11.4, BRS3,
IQCB1, CREBZF, ZNF644, SYNE2, MAP3K7, MAP3K4, ZNF148, ZDBF2, ATG2B, TRIM33, NR2C1, UGGT2, BRIP1, SP4, ZNF449, MCM9, ARID2, ARMC8, DHX36, ASTE1, LCORL, RBMXL1, AC069063.2, MPHOSPH9, SKIC3,
VPS54, TAS2R14, NF1, GOLGB1, BMS1P22, NUP107, ANGEL2, ZNF286A, ZNF887P, CEP83, PTPN4, ZNF12, RP11-406H23.5, RALGAPB, AC011330.5, TAB3, TAF1D, YTHDC2, RLIM, POLK, FMNL2, DDX18P1, ECPAS, UTP23, DMXL1
